# hearing loss, autosomal recessive 99

Organism: Homo sapiens
Source: GenCC gene-disease validity submissions

Genes (1):
- TMEM132E (transmembrane protein 132E): limited (autosomal recessive, Ambry Genetics); strong (autosomal recessive, Labcorp Genetics (formerly Invitae)) PMID:239240 PMID:246942; moderate (autosomal recessive, PanelApp Australia) PMID:25331638

Identifier: MONDO:0032776
